Organism: Homo sapiens
Source: Probes & Drugs

Targets (5):
- DRD5 (dopamine receptor D5): biochemical pActivity 5.39
- HRH3 (histamine receptor H3): biochemical pActivity 6.62
- SCNN1A (sodium channel epithelial 1 subunit alpha): biochemical pActivity 7.77
- SCNN1B (sodium channel epithelial 1 subunit beta): biochemical pActivity 7.77
- SCNN1G (sodium channel epithelial 1 subunit gamma): biochemical pActivity 7.77

Compound: BI-8668
